# facial nerve motor nucleus

Organism: Danio rerio
Source: Alliance of Genome Resources curated wild-type expression
Aspect: zebrafish anatomy

Genes expressed here (18):
- tmtopsb (teleost multiple tissue opsin b): (Adult, RNA in situ) PMID:23776409
- tmtops2a (teleost multiple tissue opsin 2a): (Adult, RNA in situ) PMID:23776409
- isl1a (ISL LIM homeobox 1a): (Segmentation:20-25 somites, RNA in situ) PMID:11493564; (Pharyngula:Prim-15, RNA in situ) PMID:18167555; 3 more
- valopb (vertebrate ancient long opsin b): (Adult, RNA in situ) PMID:23776409
- gata3 (GATA binding protein 3): (Pharyngula:Prim-5, RNA in situ) PMID:19553285
- olfm2a (olfactomedin 2a): (Pharyngula:Prim-5, RNA in situ) PMID:18037275; (Segmentation:26+ somites, RNA in situ) PMID:18037275; 1 more
- kiss1ra (KISS1 receptor a): (Adult, immunohistochemistry) PMID:31471710
- met (MET proto-oncogene, receptor tyrosine kinase): (Pharyngula:Prim-15, RNA in situ) PMID:19732764
- egr2a (early growth response 2a): (Pharyngula:Prim-5, RNA in situ) PMID:19553285
- mdga2a (MAM domain containing glycosylphosphatidylinositol anchor 2a): (Hatching:Long-pec, RNA in situ) PMID:25572423; (Hatching:Long-pec, immunohistochemistry) PMID:25572423
- prickle1b (prickle homolog 1b): (Pharyngula:Prim-5, RNA in situ) PMID:17651720
- ca2 (carbonic anhydrase 2): (Segmentation:20-25 somites, RNA in situ) PMID:17651720
- phox2bb (paired like homeobox 2Bb): (Adult, RNA in situ) PMID:22473338
- alcama (activated leukocyte cell adhesion molecule a): (Pharyngula:Prim-25, RNA in situ) PMID:19107846; (Hatching:Long-pec, RNA in situ) PMID:19107846; 1 more
- nhsl1b (NHS-like 1b): (Pharyngula:Prim-5, RNA in situ) PMID:21693519
- hoxb1a (homeobox B1a): (Pharyngula:Prim-5, RNA in situ) PMID:17651720
- tbx20 (T-box transcription factor 20): (Pharyngula:Prim-5, RNA in situ) PMID:19553285; (Pharyngula:Prim-5, RNA in situ) PMID:18358469; 1 more
- cntn2 (contactin 2): (Pharyngula:Prim-15, RNA in situ) PMID:18167555; (Pharyngula:Prim-5, RNA in situ) PMID:19013446; 4 more

Identifier: ZFA:0000206
Synonyms: facial motor nucleus; motor nucleus VII; nucleus motorius nervi facialis; nVII
Parent terms: is a hindbrain nucleus; part of medulla oblongata
